mesenchymal cell proliferation
Sus scrofa, Gene Ontology annotations

The multiplication or reproduction of cells, resulting in the expansion of a mesenchymal cell population. A mesenchymal cell is a cell that normally gives rise to other cells that are organized as three-dimensional masses, rather than sheets.

Identifier: GO:0010463
Parent terms: is a cell population proliferation
Child terms with annotated genes: kidney mesenchymal cell proliferation (3); mesenchymal cell proliferation involved in ureteric bud development (2); metanephric cap mesenchymal cell proliferation involved in metanephros development (1)
Aspect: biological process
Evidence codes: IEA electronic annotation

Genes annotated directly (3):
- FGF4 (fibroblast growth factor 4): involved in, IEA
- FGF7 (fibroblast growth factor 7): involved in, IEA
- MSX1 (msh homeobox 1): involved in, IEA

Further genes annotated to more specific terms (6):
- BMP2 (bone morphogenetic protein 2)
- BMP7 (bone morphogenetic protein 7)
- GPC3 (glypican 3)
- OSR1 (odd-skipped related transcription factor 1)
- SHH (sonic hedgehog signaling molecule)
- STAT1 (signal transducer and activator of transcription 1)
